GOMF_UBIQUITIN_LIKE_PROTEIN_BINDING
Homo sapiens, MSigDB 2026.2.Hs, GO molecular function

ubiquitin-like protein binding

Exact source: GO:0032182

Members (111):
SPRTN RAD23B RNF8 NEDD4 UBXN11 UCHL1 CUEDC2 RNFT1 FAAP20 UBXN2A RNF185 RBCK1 NOD1 UEVLD MVB12A HSPB1 USPL1 GGA1 NSFL1C CUEDC1 SQSTM1 TP53INP2 UBAP1L FAF1 CASP8AP2
RAD23A NOD2 USP25 BIRC2 SEM1 DHX16 CXCR4 DNAAF10 N4BP1 PML FAF2 BUB3 RNF111 N4BP2 VPS36 SMARCAD1 IKBKG USP5 AUP1 HGS TOLLIP NPLOC4 UBXN1 FBXO7 SIRT2
RNF4 UCHL3 PRKN TOM1L1 STAM2 GGA3 TRIM32 NBR1 OTUB1 HERC2 EPS15 TSG101 MARCHF7 HDAC6 AMFR RNF31 ADAM17 OTUB2 UBXN10 MDM2 UBE2A SIMC1 PELP1 RNF168 HABP4
DNAJB2 RNF19B SMAD3 UBXN7 SOBP TOM1 UBR5 MAP3K7 KLF1 USP16 UBE2N TOM1L2 TAB3 REV1 USP13 GCNA TAB2 RAE1 GGA2 TDG WDR48 NUP62 UBA2 UBXN2B UBAP1
TOP2A SERBP1 JARID2 ASCC2 UBXN8 MARK4 CBX4 TNFAIP3 STAM ZFAND2B VPS28
